Organism: Homo sapiens
Source: Harmonizome dataset GWAS Catalog SNP-Phenotype Associations
Set type: phenotype
Association: gene-phenotype associations by manual GWAS curation
Measurement: genetic association by data aggregation from genome-wide association and other genetic association studies

Genes (8):
- IGF2BP1 (insulin like growth factor 2 mRNA binding protein 1)
- ADK (adenosine kinase)
- HMGA2 (high mobility group AT-hook 2)
- MSRB3 (methionine sulfoxide reductase B3)
- CACNB2 (calcium voltage-gated channel auxiliary subunit beta 2)
- OPN1SW (opsin 1, short wave sensitive)
- RAD51B (RAD51 paralog B)
- C14orf93 (chromosome 14 open reading frame 93)

Gene list: Primary tooth development (number of teeth)
Link: https://www.ebi.ac.uk/gwas/search?query=Primary tooth development (number of teeth)
